# ZCCHC11

Organism: Homo sapiens
Source: miEAA, miRTarBase mature

microRNAs (7):
- hsa-miR-216b-5p
- hsa-miR-26a-5p
- hsa-let-7b-5p
- hsa-miR-3201
- hsa-miR-4791
- hsa-miR-203a-3p
- hsa-miR-196a-5p
